# HIST1H4K

Organism: Homo sapiens
Source: miEAA, miRTarBase mature

microRNAs (1):
hsa-miR-34a-5p
